# Melanogenesis

Organism: Rattus norvegicus
Source: miEAA, KEGG mature

microRNAs (14):
- rno-let-7a-5p
- rno-miR-193b-3p
- rno-miR-290
- rno-miR-181d-3p
- rno-miR-145-5p
- rno-miR-1-3p
- rno-miR-182
- rno-miR-181a-5p
- rno-miR-30c-5p
- rno-miR-378a-3p
- rno-miR-200a-3p
- rno-miR-30e-5p
- rno-miR-101a-3p
- rno-miR-96-5p
